Ferroptosis suppressors, FerrDb: gene and evidence
Organism: Homo sapiens
Each line gives the evidence, then the gene.

miR-141-3p attenuates RSL3-induced ferroptosis and intestinal epithelial-mesenchymal transition via directly inhabits ZEB1 in intestinal Behçet's syndrome [MIR141 inhibits ZEB1, ZEB1 promotes Ferroptosis; validated; PMID 38764001] miR-141-3p promotes paclitaxel resistance by attenuating ferroptosis via the Keap1-Nrf2 signaling pathway in breast cancer [MIR141 inhibits Keap1, Keap1 inhibits Nrf2, Nrf2 inhibits Ferroptosis; validated; PMID 39308683] -> MIR141
HOXD10 attenuates renal fibrosis by inhibiting NOX4-induced ferroptosis [HOXD10 inhibits NOX4, NOX4 promotes Ferroptosis; validated; PMID 38844470] -> HOXD10
Analysis of ABCB10 knockdown HeLa cells revealed accumulation of Fe2+ and lipid peroxides in lysosomes, leading to ferroptosis [ABCB10 promotes GPX4, GPX4 inhibits Ferroptosis; validated; PMID 38655715] -> ABCB10
Tmem39b promotes tumor progression and sorafenib resistance by inhibiting ferroptosis in hepatocellular carcinoma [TMEM39B inhibits Ferroptosis; validated; PMID 39055886] -> TMEM39B
TRIM47 knockdown results in HCC ferroptosis induction, primarily through CDO1 involvement to regulate GSH synthesis [TRIM47 inhibits CDO1, CDO1 promotes Ferroptosis; validated; PMID 38614226] -> TRIM47
PLIN5 Suppresses Lipotoxicity and Ferroptosis in Cardiomyocyte via Modulating PIR/NF-κB Axis [PLIN5 promotes PIR, PIR inhibits NF-κB, NF-κB promotes Ferroptosis; validated; PMID 38749744] -> PLIN5
Loss of GCN5L1 exacerbates damage in alcoholic liver disease through ferroptosis activation [BLOC1S1 inhibits CISD1, CISD1 promotes Ferroptosis; validated; PMID 38597373] -> BLOC1S1
SPTBN2 suppresses ferroptosis in NSCLC cells by facilitating SLC7A11 membrane trafficking and localization [SPTBN2 inhibits Ferroptosis; validated; PMID 38241838] -> SPTBN2
LAPTM4B suppresses ferroptosis in NSCLC [LAPTM4B promotes SLC7A11, SLC7A11 inhibits Ferroptosis; validated; PMID 38902268] -> LAPTM4B
IQGAP1 attenuated chemosensitivity by inhibiting ferroptosis [IQGAP1 promotes YAP, YAP inhibits Ferroptosis; validated; PMID 38897534] -> IQGAP1
PLAG1 plays a role in inhibiting ferroptosis in HCC cells treated with sorafenib [PLAG1 promotes GPX4, GPX4 inhibits Ferroptosis; validated; PMID 38745179] -> PLAG1
Ndfip1 prevented MPP-induced ferroptosis by downregulation of ACSL4 [NDFIP1 inhibits ACSL4, ACSL4 promotes Ferroptosis; validated; PMID 38365133] -> NDFIP1
MT1 deficiency aggravates α-syn PFF-induced iron deposition and ferroptosis [MT1A promotes Sirt1, Sirt1 promotes Nrf2 promotes Ho-1, Ho-1 promotes Gpx4, Gpx4 inhibits Ferroptosis, MT1 promotes Fth1, Fth1 inhibits Ferroptosis; deduced; PMID 38488331] -> MT1A
MT1 deficiency aggravates α-syn PFF-induced iron deposition and ferroptosis [MT1B promotes Sirt1, Sirt1 promotes Nrf2 promotes Ho-1, Ho-1 promotes Gpx4, Gpx4 inhibits Ferroptosis, MT1 promotes Fth1, Fth1 inhibits Ferroptosis; deduced; PMID 38488331] -> MT1B
MT1 deficiency aggravates α-syn PFF-induced iron deposition and ferroptosis [MT1E promotes Sirt1, Sirt1 promotes Nrf2 promotes Ho-1, Ho-1 promotes Gpx4, Gpx4 inhibits Ferroptosis, MT1 promotes Fth1, Fth1 inhibits Ferroptosis; deduced; PMID 38488331] -> MT1E
MT1 deficiency aggravates α-syn PFF-induced iron deposition and ferroptosis [MT1F promotes Sirt1, Sirt1 promotes Nrf2 promotes Ho-1, Ho-1 promotes Gpx4, Gpx4 inhibits Ferroptosis, MT1 promotes Fth1, Fth1 inhibits Ferroptosis; deduced; PMID 38488331] -> MT1F
MT1 deficiency aggravates α-syn PFF-induced iron deposition and ferroptosis [MT1H promotes Sirt1, Sirt1 promotes Nrf2 promotes Ho-1, Ho-1 promotes Gpx4, Gpx4 inhibits Ferroptosis, MT1 promotes Fth1, Fth1 inhibits Ferroptosis; deduced; PMID 38488331] -> MT1H
MT1 deficiency aggravates α-syn PFF-induced iron deposition and ferroptosis [MT1L promotes Sirt1, Sirt1 promotes Nrf2 promotes Ho-1, Ho-1 promotes Gpx4, Gpx4 inhibits Ferroptosis, MT1 promotes Fth1, Fth1 inhibits Ferroptosis; deduced; PMID 38488331] -> MT1L
MT1 deficiency aggravates α-syn PFF-induced iron deposition and ferroptosis [MT1M promotes Sirt1, Sirt1 promotes Nrf2 promotes Ho-1, Ho-1 promotes Gpx4, Gpx4 inhibits Ferroptosis, MT1 promotes Fth1, Fth1 inhibits Ferroptosis; deduced; PMID 38488331] -> MT1M
MT1 deficiency aggravates α-syn PFF-induced iron deposition and ferroptosis [MT1X promotes Sirt1, Sirt1 promotes Nrf2 promotes Ho-1, Ho-1 promotes Gpx4, Gpx4 inhibits Ferroptosis, MT1 promotes Fth1, Fth1 inhibits Ferroptosis; deduced; PMID 38488331] -> MT1X
These results suggest that Nlrp6 deficiency drives NSPC ferroptosis through disturbing the system xc−/GSH/GPx4 axis [Nlrp6 promotes (xc−/GSH/GPx4), (xc−/GSH/GPx4) inhibits Ferroptosis; validated; PMID 38772149] -> NLRP6
In addition, miR-208a-3p improved kidney function by alleviating renal injury, apoptosis, inflammation, and ferroptosis in AKI mouse model [miR-208a-3p inhibits CELF2, CELF2 promotes Ferroptosis; validated; PMID 38664873] -> MIR208A
Vesicle-associated membrane protein 8 knockdown exerts anti-proliferative, pro-apoptotic, anti-autophagic, and pro-ferroptotic effects on colorectal cancer cells by inhibition of the JAK/STAT3 pathway [VAMP8 inhibits Ferroptosis; validated; PMID 38720136] -> VAMP8
Analysis of transformed cells reveals that FABP5 inhibition and silencing predispose cancer cells to lipid peroxidation and ferroptosis-induced cell death [FABP5 inhibits Ferroptosis; validated; PMID 38664583] -> FABP5
FGF5 suppresses DDP-induced ferroptosis in NPC xenograft model [FGF5 promotes FGFR2, FGFR2 inhibits Keap1, Keap1 inhibits Nrf2, Nrf2 promotes HO-1, HO-1 inhibits Ferroptosis; validated; PMID 38637504] -> FGF5
